Organism: Mus musculus
Source: MSigDB 2026.2.Mm, BioCarta pathways

Members (12):
Prkce Pkn1 Map2 Prkar2b Prkar2a Prkag1 Akap9 Rhoa Pcnt Cdk1 Ppp2ca Prkacb

Gene set: BIOCARTA_AKAPCENTROSOME_PATHWAY
Protein Kinase A at the Centrosome. Protein kinase A regulatory subunit RIIalpha (PKA-RIIa) is tightly bound to centrosomal structures during interphase through interaction with the A-kinase anchoring protein AKAP350 (also known as AKAP450 and CGNAP), MAP2 and Pericentrin. This diagram illustrates these three PKA-RII binding complexes. The cyclin B-p34(cdc2) kinase (CDK1) has been shown to phosphorylate PKA-RIIa on T54 and this has been proposed to alter the subcellular localization of PKA-RIIa at the on set of mitosis. It has been demonstrated that PKA-RIIa dissociates and redistributes from centrosomes at mitosis. The focal point of this illustration is the AKAP350 complex. In addition to binding PKA-RIIa, AKAP350 binds PKN (Takahashi et al 1999) and the phosphatases PP1 and PPA2 (Takahashi et al 1999). PKN is a serine/threonine protein kinase, having a catalytic domain homologous to the PKC family in the C-terminal region and a unique regulatory region in the N-terminal region. PKN is activated by a small GTPase RhoA and unsaturated fatty acids such as arachidonic acid. The binding of both kinases and phophatases by the same scaffold protein provides a focal point where physiological events, such as cell cycle progression and intracellular membrane traffic, may be regulated by phosphorylation state of specific protein substrates. There are at least 4 isoforms of AKAP350 which lead to the possibility that they may behave differently at different subcellular locations. MAP2 is a member of a group of proteins that provide microtubule stabilization. MAP2 affinity appears to be dependent on PKA phosphorylation of MAP2. Pericentrin is also an AKAP (Diviani and Scott). Pericentrin binds Dynein which is also regulated by PKA leading to the possibility that pericentrin positions PKA to regulate dynein function (Diviani and Scott). Another example of AKAP/PKA interaction is illustrated in the AKAP95 role in mitosis and chromosome dynamics pathway.
